Relations of Homo sapiens ZFP2 in MSigDB transcription factor motif sets, through Pathway Commons

ZFP2 has its expression controlled by STAT1.